r1 part of principal trigeminal sensory nucleus
Mus musculus, Enrichr library Allen Brain Atlas

Set type: genes expressed above or below the brain average in a brain structure
Resource: http://www.brain-map.org/

Up-regulated or higher (301):
Mms22l, Rilp, Plpp4, Nop10, ZNF454, Nhlrc3, Taf9b, Serpina7, C18ORF25, Tmem52, Mfng, Pnck, Mob1b, Or51i1, Fam107a, Dmp1, Nsun3, C5ORF22, Nipal1, Rbm18, Tsfm, Anxa9, Pla2g1b, Icmt, Lbh,
Slc10a5, Trim14, Cyth4, Fkbp10, Ppp1r27, Zc4h2, Nr1d2, Dnai1, Gjd3, Myom2, Fitm2, Spaca4, Txk, Has2, Poc1b, Isl2, Unc45b, Ano7, Ankrd9, Plk4, Fbxl13, Pcdhgb5, Adam30, Rhbdd3, Jpt2,
Prr5l, Mmgt1, Hmgxb4, Or4k2, Pkib, Ccdc120, Hao1, Myo1e, Irx3, Cd177, Ifna4, Apoh, Rorc, Cdk1, Ly6g5c, Ca7, C12ORF71, Slc10a2, Pax5, Calcb, Gucy2f, Tpbg, Cyp2r1, Marchf1, Septin14,
KIAA1614, CCT8L2, Cd72, Ggh, Pfdn4, Tmem71, Rnf216, Sat1, Fap, Tex9, Gja5, Nup35, Ppp3r2, Trabd, Bmpr1a, Rbm39, Tsc1, Pthlh, Sdr9c7, Ccdc18, Atp1a4, Prox2, Plekhh2, C5ORF46, Rad9b,
Cst8, Nup210l, Acsl4, Taf1c, Marveld3, Fbn2, Spz1, Myh7, Tesmin, Kif27, Tmem240, Il12rb2, Scamp1, Il18r1, Prmt7, Atp8b1, Zfp182, Spata22, Il10ra, Mbtps2, Adamts2, Pth, Lyzl1, Lrp2bp, Lgals1,
Vegfa, Nr6a1, Tgfbrap1, Gdf2, Pcolce2, Zmat1, Best1, Fdxacb1, Wdr59, Pcdhb11, Abhd16b, Tnfrsf13b, Plod2, Prkaa1, Gpr82, Ubd, Exph5, Pdgfd, C5ORF45, Fpgs, Myo3a, Chd7, S100a1, Cd300a, Kazald1,
Zbtb12, Efcab9, Magea10, L3mbtl4, Prdm14, Wfdc9, Foxp3, C11ORF63, Myf6, Vgll2, C1ORF162, Pxk, Samd4, Tspo2, Gna14, Thoc1, Cep295nl, Cd300lb, Slmap, Tmprss7, Xcr1, REG1B, Hpn, Zcchc4, Ubap1,
Fhip2a, Taf3, Prap1, Gng13, Cbln3, Ccdc14, Cox15, Pde1c, Neurog2, Cst6, Mtap, Lrig3, Zc3h12c, Pkp3, Armcx3, Pkhd1, Mocos, Ubr7, Egfl8, Ndufs6, Otop2, Fli1, Zswim1, Tmem167, Plekhf2,
Nog, UGT1A4, Zbtb44, Pou4f2, Nlrp9b, Ankrd23, Slc40a1, Acmsd, Rbak, Tfap4, Mnat1, KRTAP13-2, Irag2, Parp12, Oit3, Pwwp3b, Spr, Gpr68, Glp2r, Slc16a7, Rhobtb1, Ranbp6, Rab38, Dnm2, Pkd2l1,
Arfip1, Ggps1, Slc24a1, Hsf4, B3gnt7, Fbxo36, Smc2, Zfp41, Ttc21b, Or2ag1, Krt75, Lrrc1, Spire2, Slc25a15, Polg2, Ankrd16, CXORF21, Or8i2, Spdef, Arr3, Tex13a, Rab9b, Pycr3, C9ORF89, Grin2d,
Bpifb2, Gcm1, Pear1, H2aj, Ctnnal1, Runx2, Faf1, Enam, Ddt, Spats1, C6ORF120, Gdap2, Ghrl, Dscc1, Fgd4, Abtb2, C3ORF17, Ino80c, Arl9, Adap2, Srpra, S100a3, Sim1, Pex7, ACSM2A,
Ubxn2a, Gsc, Slc16a11, Fstl1, Srgap1, Ptbp1, Tsen2, Tm7sf3, Pgm3, Cdh15, Apool, Ppy, Socs4, Xaf1, Cblc, Vegfd, Jmy, Wnt7a, Nectin4, Iqub, Phox2b, Abhd15, Rab10, Ldlrad3, C5ORF28,
Lypd5

Down-regulated or lower (300):
Lmod3, Ccr10, Dpyd, Il7r, Dtl, Prkab1, Cpt1a, Rps11, Morn1, Slfnl1, Cxcl2, Zw10, Pudp, Lsm5, Aspm, Toe1, RSPH3, Zfp593, Rfx3, Liph, Thap2, Cmklr2, Trim39, Aarsd1, Fars2,
Pmepa1, Lrrc52, Bbox1, Aldh1b1, Or10v1, Rin3, Prok2, Hnf4g, Lsp1, Ccdc180, Irf8, Krt81, Dpy19l1, Hycc1, Ccnb2, Cntln, Hsd17b14, Capsl, Krtcap2, Ube2q2, C1ORF210, Zfp628, Ebi3, Klkb1, Psma5,
ZNF804B, Fam81b, Pkd1l2, Prr9, Tfam, Hsf2, Rhbdd1, Clrn3, Cyb5rl, Ung, Rnf151, Slc10a1, C9ORF131, Htt, Ramp2, Ctbp1, Lat2, Mrpl50, Ptpn1, Or4m1, Or56a3, Sspn, Hspa13, Rab11fip3, Lsm1,
Gemin5, Zfyve16, Tmem38a, Csnk1e, Cetn3, Rfc1, Adcy6, Brca2, Raver1, Ripk3, Tecpr2, Grk4, Fam76a, Asf1a, Wdr74, Crabp2, Gpc3, Cib1, Trpv6, Plekhm3, Foxl1, Nck2, Trub1, Cyb561d2, Rpl30,
Birc3, Gpat3, Ddn, Selp, OR4C45, Mlana, Mcm8, Foxg1, Bmp3, Ppip5k2, Skap1, Haus2, Prpf18, Mael, Zbtb2, Fst, Bcl3, Taar5, Mnx1, Rpp21, Pnrc2, Scn7a, Hnf1a, Xkr9, Tnfsf18,
Dcx, Il4, Kdm4d, Nfkb2, Cpne8, Ttll10, Trim8, Mmp7, Cdo1, Ndufb10, Ccnj, Snapc2, Mtch1, Vps54, Marco, Zdhhc22, Pheta2, Gstm1, LOC101929327, Prrc2b, Cntnap3, Emilin3, Ramp1, DEFB116, Pde8a,
C21ORF59, Cxcr4, Dmrta1, C10ORF62, Mcm2, Pcdh9, Cyth2, Gpr179, OR2T8, Galr2, Stx12, Cep57, Zwint, Impg1, Pja2, Tmem237, Tfap2d, Txn2, Musk, Adamts15, Nt5dc1, Stard3nl, Lipk, Hemgn, T,
Fmnl3, Rgs9bp, Lypd6, Trim27, Glt6d1, Stau2, Il1rapl1, Pou5f1, Exosc2, Spred3, ZNF395, Slc22a23, Lrrc8d, Prph2, Nab2, Dedd2, Copz1, Qprt, Tgm6, Tgfb1i1, Tmem119, Rras2, Nexn, Wbp2nl, Thsd4,
Tmem54, Leng1, Atg9b, Cimap1d, Rps6ka6, Lsm10, Abcb4, Xkr5, Wfdc5, Ms4a13, Apcs, Tac2, Peli1, Or10q1, Prg3, Creb3l1, Ccdc97, Hoxb13, Ube2k, Megf8, Kif18a, Pck2, Casp6, Tagln2, Ercc8,
Ttc27, Poldip3, Nek5, Ptx3, Plxnc1, Map3k2, Fgf3, Pdk4, Eif2s1, Asnsd1, Ptprt, Coq8b, C9ORF142, Or4k5, Eci1, Ankrd39, Uba1, Cyyr1, Hspa2, Vhl, Atoh8, Pms1, Tmem38b, Podnl1, Spaca1,
Sulf1, Rnf186, Eef1b2, Mageb5, Tapbpl, Flrt1, Prr12, Mapk1ip1l, Rbbp9, Meig1, Spef1, Hdac10, Gata3, Adcy4, Tmem132d, Pcsk4, Arpc2, Vkorc1, Mid1, Ticam1, Cfap251, Tbc1d8b, Ppp1r9a, Fastkd5, Arl6ip5,
Ceacam19, Cd300lg, Crbn, Ccnd1, Gucy1b1, Tmem236, Apol6, Lcn12, Slc16a3, Entrep1, Ptgs2, Rpl27a, Rpap3, Gpr19, Etfdh, Snx13, C1ORF234, Zfp341, Zfp512b, C6ORF141, Ltf, Arl6, Grhl2, Islr2, Grip1
